Factor: HNRNPLL (heterogeneous nuclear ribonucleoprotein L like) (part 2 of 7)
Species: Homo sapiens
Database: GTRD 20.06
Method: at least one ChIP-seq meta-cluster of the factor in the promoter, -1000 to +100 bp from the transcription start site

Bound genes, continued:
ENSG00000224447, RB1-DT, CFAP69, LIMK2, B3GLCT, MELK, RRM2, PTTG1IP, LINC01964, TTC8, LDLRAD4-AS3, SCN8A, PGD, OXA1L-DT, PDHX, DNASE1, DYNLRB2, NPFFR1, PLIN3, NQO1-DT, ANXA11, ENSG00000230204, ZHX2, MT2A, EXTL2,
EFHD2, PPP1R27, GMFB, SEC24A, DARS1-AS1, ARID3B, PPP2CB, GPM6A, RNF180, TNFSF13, FGFR2, AL645941.3, ENSG00000221990, DHRS3, MT1H, BRPF3, LOC124904795, ENSG00000259349, ENSG00000236790, DNAAF4, CFAP410, MIR3667HG, ABHD11, CCDC174, PI16,
MXI1, SNHG31, GIGYF2, SMAD4, ING1, UXS1, ENSG00000237637, ALG2, NT5C1A, CSTF3, PICSAR, ALG10, RASSF8, ETV6, ABHD17C, SLC4A7, CCDC162P, USP45, SNORA24B, LRRC45, LINC01149, ROPN1L, LINC02891, FAM47E, CFAP119,
ARHGAP4, ZFY, POU4F3, NRIP1, MIR210, ARHGAP44-AS1, STMP1, LINC02777, DUS1L, SYNCRIPP1, AC079174.1, PIK3C3, ENSG00000232202, LRRC23, ABHD5, LCMT1, CRYZ, NAT10, ENSG00000272556, DOHH, SRRM3, FRA10AC1, AP000842.1, CENPP, ENSG00000248861,
MEGF8, ENSG00000254791, NSD1, PDGFB, WWP2, DTL, EPS15-AS1, VPS37A, CHD1L, GLB1L2, SLC37A2, TMEM263, GRP, ENSG00000283186, ENSG00000280890, PPM1G, ZDHHC3, ARAP1, DPY19L2P2, ERN2, FGFR3P6, RPS3, QNG1, CECR2, ENSG00000229107,
PEG3, RPL38, KCTD10, SACK1C, UBE2I-AS1, AC007907.1, HERPUD1, GALNT7-DT, NAXD, AP006287.2, TMEM50B, BMPER, LINC01266, TIMM13, TNFRSF11B, AC011495.3, MAP7D1, TNFRSF14, FAM181A, ENSG00000261614, SLC16A12, RFX4, ENSG00000231588, ANKRD34C-AS1, MAP4K5,
AF241728.1, MRPS28, ATXN2-AS, USP46, GRTP1-AS1, AL353708.1, SLC13A3, USP27X, AP5M1, ATAT1, URB2, ENSG00000256803, DMBX1, ENSG00000253549, EYA1, INTS1, CCDC110, MGAT3, SLC47A1, AL392046.1, HNF1A-AS1, ADAMTS18, ENSG00000277444, ZCCHC4, DNAH11,
TMEM35B, SLIRP-OT1, KPTN, AC140118.1, MIR3126, KRABD4, PITPNM1, ANGEL2, ZNF25, CSRP1-AS1, FP565171.1, BIN3, ENSG00000242073, SNHG20, RBL2, RPS6, ZNF668, LINC00173, CNN3, SLC41A1, CNTNAP1, STC2, NFYC, RN7SL2, RBM19,
TRIM36, RMND5A, E2F6, TAS1R3, AC026124.2, RNVU1-4, UQCRFS1-DT, CCDC102B, TRIP11, ARL1, TRAPPC8, RBM6, MIR4787, MACROD1, AP003419.2, PHYH, CREBRF, ENSG00000197182, ZSCAN12, SUCLG1, ENSG00000281126, DDX11L10, TEX264, CTNNBL1, GUSBP2,
UBAC2-AS1, RPL37AP2, SSR4P1, PNMT, FSCN2, GMFG, OARD1, KCNN2, AC231533.1, ZBED8, ANGEL1, NUCB2, MAGEE1, AXIN2, SYS1-DBNDD2, ZNF143-AS1, ZNF649, ANKRD53, NUDT19P5, PMS1, AC027682.4, VDAC2, MPP1, ENSG00000237753, TMX3,
RAD51, ELF3, GALM, ENSG00000225205, ZNF77, DARS1, MAFG, NUDT18, AL445685.1, RASA2, MEST, SPAG16, ENSG00000279044, AC078802.1, ENSG00000279546, TRPS1, GOLGA4, LDHD, ATR, SLC19A2, ENSG00000267002, HMGA2-AS1, FBXW8, SLX4IP, UGT3A2,
ZNF296, NT5C3B, TFG, ENSG00000260688, BOLA1, LOC105370103, FBXO33, NUDT9, VILL, FKBP2, USP37, MIR3153, MAVS, AP005329.3, SDK1-AS1, HES2, MAGEA8, CCDC171, ABCF2, EDRF1-DT, TSPAN11, RPL23A, GCFC2, CCDC127, SNAP91,
CDX2, UBE2S, SPPL3, AL138762.1, RAF1, AC011500.3, TFRC, TLR5, ENSG00000186184, AHI1, IL20RA, UBN1, FAM222B, BCL7C, AC022613.2, TAF8, CASKIN2, TGFBR3L, NYAP1, SLC25A14, WNT3, LOC105376892, ZNF587B, TNFAIP8, ZNF229,
TNFRSF10C, ENSG00000279126, HSP90AB1, ENSG00000261886, AL365436.2, MAX, ADAMTS17, LRRC51, ENSG00000255606, NHERF1, NR2F1, ITGB1-DT, RNU6ATAC, GPATCH4, ENSG00000223791, ANKRD55, EPB41L2, MCM7, AC067930.1, ACVR1B, AC026471.1, ZBED4, CCT4, ZPR1, OXA1L,
ENSG00000253695, GALNT10, NAT9, ENSG00000272931, NINJ1, CR2, CCAR2, PTPN14, USP6NL, TUBB8, ENSG00000280987, SS18, GABRA5, ENSG00000223473, OVCA2, KDM1A, IQCH, DLGAP4-AS1, CUTC, LRRC40, PXYLP1, SERINC1, FRMD8, NDFIP2, MCM4,
C10orf88, LINC01336, SORCS2, TOMM20, RIDA, AC113194.1, LOC124900577, AP001625.2, PPT2-EGFL8, TACR2, DDHD1, MRPL52, TIPRL, PICK1, Z97192.3, NIP7, CLIP2, ZNF782, LINC02453, ENSG00000248568, MORF4L2, SYT6, HDHD5, SLC22A17, SGCA,
ARHGEF2-AS2, HUWE1, ENSG00000158169, REEP4, ATP11C, RNU5E-4P, FTO, GCNT1, SLC17A7, LINC01558, SUSD4, ACVR2A, TPD52L2, TFDP1, RPL15, ITGBL1, RAB6A, ERICH5, RTBDN, PSMB8-AS1, ENSG00000254244, TRABD, MIR4521, CETN3, NMRK1,
YIF1B, CSGALNACT2-DT, AP005432.2, RPS24, NOG, NHLRC4, CCZ1P1, ENSG00000280254, AL592431.2, MIR4449, ISY1-RAB43, AFMID, PSME3IP1, ENSG00000213118, NASP, TET2, CDC42, AL008635.1, CFAP20, TNNT3, NUMA1, EID1, MANEAL, LOC101928188, FAM124A,
ENSG00000154874, TSLIG3B, MON1B, ITGB6, AF186192.3, SETX, ENSG00000269516, DMXL2, KIF15, TDG, ENSG00000213904, NAMPT, LINC01287, RNU1-125P, MOSPD1, FLVCR1, SLCO5A1-AS1, INTS8, PALM2AKAP2, ZNF582, LRRC8D, COA3, CNPY4, EPHX2, AC026954.3,
RN7SKP91, HAPLN3, BBS10, ACOX1, FOXK2, PSMD3, THAP12, TPD52L1, ENSG00000279119, LAMA5-AS1, AC005786.2, FAUP4, ME3, PUF60, LOC100422497, KCNJ4, MKKS, ARL5A, ASIC2, LMF1, LGI4, JADE2, ZFTA, HHEX, TRIM44,
ENSG00000206828, SYPL2, LINC00910, DHFR, IL33R, KLRG1, ENSG00000274346, NANOS1, PRCD, UBE2V2, ENSG00000237920, LINC01132, ENSG00000258674, ENSG00000196826, ZNF598, ENSG00000203321, CCDC121, RAB20, KDM4D, AP3S2, RGCC, UBXN10, ENSG00000230385, CCT6A, ENSG00000272677,
OAT, CACNG8, ENSG00000237854, ONECUT1, CRYBB2P1, ADAMTS9, CELSR3, ODF2, RPL23AP12, SGO1, SOWAHC, HSF2BP, PGLS, SMIM43, SKOR1-AS1, CAPN10, CNNM3, RALGPS1, EPRS1, BCAM, ENSG00000239881, TH, SMCHD1, KLC3, ITPK1,
ENSG00000279212, PDLIM4, PLEKHF1, ARHGAP1, CELF4, CHKB-DT, RNF213, ANKHD1-EIF4EBP3, AC009407.1, TTC4, ENSG00000272721, MALAT1, KANSL1L, SPECC1, LINC01347, UTP4, TMEM74B, KLHL25, LYSMD4, NXNL2, ENSG00000278681, USP11, ENSG00000239552, CIMIP2A, ENSG00000240761,
HAX1, PTOV1-AS1, SEMA4C, DHRS11, AC004803.1, COG6, CLDN14-AS1, CACNA1F, AC005901.1, GPC1, ENSG00000273784, SCAF1, GORAB, LOC105370455, STAC, RGMB, GPRIN1, C1QL1, DNM1L, UBOX5-AS1, MIR137HG, MEMO1P4, N4BP2L2, ATF6-DT, AC008115.3,
HS3ST3B1, ENSG00000229435, COX6B1, RARRES2, INPPL1, RNF144A, ENSG00000213770, MTMR9, LCN10, RERG, STARD6, LINC00237, ZNF280A, ADRM1, CYP11A1, WARS2, CCDC180, ENSG00000248275, ARSA, BBLN, TJP3, SQOR, OR7E156P, AMN, SCN4B,
SLC9A5, TRPV1, TSLP, SNX1, ARID1B, UPB1, USP3, ZFP14, PSMD11, ZNF300, C14orf93, SOCS6, ENSG00000271714, PTPRO, DYM, CLMN, TAS1R1, SMBD1P, TPP2, ENSG00000259843, PPIC, ENSG00000256176, SBDS, MCM9, NUP42,
NOL6, ERI1, NFKBIB, ENSG00000225880, CDK3, AL117332.1, CCNE1, TAOK3, TXNL4B, DCTN6-DT, ABCG2, ENSG00000266929, ELOB, BMS1P4-AGAP5, USP32, NECTIN4, KIAA1614, ZFYVE28, NAP1L2, PLA2G15, METTL23, ENSG00000257808, CHURC1, H1-0, AP000781.1,
ETAA1, PDK3, IRF1, NCAPD3, FRZB, OIP5, SNX3, AL390294.1, ESCO1, CRIP1, HIP1, AL390719.2, FAM167B, ENSG00000260932, ENSG00000274225, RPP38, PABPC4, COPS4, CYP4F11, PYGM, ILK, NCOR1, SCAMP3, TMED9, P3H2,
YWHAB, CARD10, OSR1, H1-4, EXOC8, AP4B1, PANK1-AS1, PRR12, PRKAR1B, RPL23AP82, ENSG00000183308, RPL23AP5, MIER1, KCNH1, XRN2, LIG1, UBE2F-SCLY, ACLY, STARD3, WDR31, MFGE8, HOXB-AS1, MRPS35, MSI2, PTK2,
AGGF1, MRPL17, KLHL14, CBFA2T2, PARP9, KANK2, KIF18A, ELK4, CPSF2, FRMD3-AS1, TRIM68, ZNF616, WNT6, NUDT16L1, LOC124903852, TMEM38A, CCAR1, KLHL22, CD164, RNF213-AS1, ENSG00000204188, DMTF1-AS1, AC083880.1, PHF12, TM9SF4,
SEC24B-AS1, AMPD2, PPIL4, ENSG00000261761, NAGPA, ENSG00000280302, RGS7, USP13, FKBP9, CCNL2, KNOP1, ENSG00000150526, CDH4-AS1, MOB4, DNPH1, SLC17A9, ZNF66, MBD1, MIR455, PSMB9, KNSTRN, TRIM35, POLD4, ALDH3A1, TASOR,
RBM3, MATN1, TTC14, NOP10, SDHAF4, ENSG00000259285, LINC02361, FGF10, ST13P4, PPP5D1P, KIAA0232, LMAN2L, CD8A, EPM2AIP1, ANKRD28, GS1-24F4.2, PAM16, MRNIP, ZNF576, ZSCAN21, SLC12A9, ANKS1B, ARF6, FXR1, AC015912.3,
ZSWIM8, C10orf53, CA10, PEDS1, AC022364.1, PRLR, AP3B1, SUZ12, ANKMY2, SAMD8, AL158055.1, UPK3B, SHB, SMLR1, PSTK, ENSG00000256407, ENSG00000259010, ANXA5, SPIDR, TATDN2, COPA, MIR9-1HG, RMDN2, VCPKMT, SMARCAD1,
SLC25A1, CDK13, ENSG00000277599, ZSCAN16, FBXW5, AP001432.1, RAB30, TBPL1, FXYD7, BLOC1S6, STAT6, TRIM4, SARNP, ZIK1, NUDT21, FRG1-DT, NCOA7, MIR3180-5, ENSG00000246263, AC007834.1, TRIP12, KIAA1671, MTDHP5, ZNF512, NFE2L1-DT,
MED14, CSRP2, ADAR, BRWD1, RBBP8, CDKN3, MAPRE3, SNX21, DDX11L17, SEMA6A, CSRP1, EIF3J, ACTA2, CTSL, PARP6, LDLRAD3, TOGARAM1, SNORD23, AC145285.6, TTC17, GPAT4, TRAJ35, ARHGAP31, RALBP1, VSTM4,
LCAT, ASB16-AS1, ZNF667-AS1, ENSG00000164616, FBXO43, RUMY1, MTCP1, CABLES1, CFAP61, CDK6-AS1, MECP2, NT5DC3, ENSG00000271857, CASC11, ENSG00000228274, SAYSD1, PRSS51, SCG3, IFT57, AC027307.1, AL353708.3, BMP8A, C8orf58, ZDHHC16, ANKZF1,
CNTRL, CXCL2, AC007375.3, FBXL16, STEAP1, MIR193BHG, NXT1, NUMBL, ODR4, MOGAT3, ERVMER34-1, DROSHA, LEMD2, BTF3, PITPNB, LENG8-AS1, RELCH, ZNF550, C9orf163, RUVBL1-AS1, RFX1, ABRAXAS1, AC084864.1, NHSL1, GNAQ,
RNU6-7, TTC9C, MAP3K3, ENSG00000236643, PCYT2, MIR34AHG, GRHL3, DENND4C, PCYT1A, KIF2A, RIMKLB, DMPK, XRN1, ENSG00000274322, BBS5, ZNF74, CLDN15, AC110285.6, ENSG00000255145, MINDY2-DT, ENSG00000215838, PSD3, BRD9, JRKL, RBM26,
CCNE2, RASGEF1B, ENSG00000262920, SLC25A17, DHCR24, DHRS4L2, NDUFA9, TCAIM, PROSER1, SORBS2, ENSG00000267120, CCDC186, ENSG00000231643, SLC35F2, ATP6V1B1, RAD23B, CHKB-CPT1B, PPP1R10, SYF2, NANOS3, STARD4, PDE2A-AS1, GTPBP6, SH3PXD2A, LSM5,
MMP2, ACSL1, EFNA4-EFNA3, SNX14, PCK1, CALM1, ZFX-AS1, LENG1, DNTTIP2, ENSG00000234494, LIMA1, ANAPC4, AL161645.1, BTBD7, EMC4, ASCC1, PANK3, CACYBP, ENSG00000248121, LOC105370645, ZNF347, ENSG00000267416, CADM4, ENSG00000283635, AL353658.2,
C6orf62, AC017100.1, PLEC, SNX18, MRPL45, ENSG00000283263, TAOK1, SOCS4, EIF4ENIF1, SRSF7, FAM3B, SEPTIN11, ENSG00000244153, SCARF2, SP2, PKNOX2-DT, NOS1AP, BPIFB2, FAM13A, ZMYND11, FZD7, ENSG00000260018, MIR4674, TMEM192, ENSG00000198106,
DGCR6L, GPHRB, ENSG00000280277, AP000892.1, DNAJB4, RTN3, ITCH, ALDH3B1, ZNF775, KLHL24, EPC1-AS1, MACC1, RNF187, ENSG00000258285, LAS1L, PRKD3, NDUFAB1, FCHSD1, ADGRD1, YWHAZ, AC022509.4, SYNGR3, RASGEF1A, CARM1, LINC02615,
AC051619.8, TARS1, PLA2G12A, ENSG00000279673, AL831711.1, CEP70, MIR3934, GMDS, ANKRD16, ENSG00000279796, ELP3, STK36, ENSG00000227175, ST6GALNAC3, ESPL1, DAB2, ENSG00000272205, TBC1D32, DESI2, KCTD8, ENSG00000273596, TMEM144, RIC8B, LRRFIP1, ENSG00000231550,
MARK3, NR6A1, KIFC2, ENSG00000253338, RAP2A, URM1, ENSG00000261002, ENSG00000280262, AC011815.1, LOC105371773, DFFB, AC009065.7, ZEB1-AS1, MIR6835, CFAP90, MCFD2, MRPL18, VWFP1, MRPS31P5, POLN, TMEM26, ENSG00000272269, ZGRF1, BICRA-AS2, TMEM69,
DNMT1, ANKRD23, PDE1B, AL450267.1, VWA1, SMCR8, CACNA1B, PXDC1, OLFM2, ENSG00000215790, ACOX3, CLTA, OIP5-AS1, RPL18A, SEPTIN2, NONO, RBL1, TMEM123, CD99, RPL41, SAMD5, SERPINA5, GNG8, NOP35P1, AC125421.1,
ENSG00000279063, TRIM14, ZNF684, NME7, ZNF8-DT, H2AJ, ATP6V1H, ESAM-AS1, RDM1, UNK, SAXO2, C11orf98, FAM24B, LLPH, NPB, WSCD1, ENSG00000231160, MTCL1, PTPN13, FOXC1, AKR7A2, FCHO2, INPP4A, CCDC142, RBM39,
MSI1, AL137009.1, ENSG00000271991, HEIH, SPAG7, ROMO1, RALB, BHLHE41, RTF1, MIATNB, MALRD1, TBC1D22A, TLE3, STIMATE-MUSTN1, SSTR5-AS1, AC015819.1, BCAP29, SLC22A12, ANKRD26P3, KATNA1, ENSG00000237953, AC119403.1, ENSG00000248503, ENSG00000224616, POLR3E,
CHM, MRPS34, PRSS16, SERBP1, SYT15, ARID5A, SEC63, DDX4, ENSG00000243501, CPNE1, BTF3L4, ENSG00000223935, SLIT1, DYRK2, OLFM1, UBE2Q2P1, LIX1L-AS1, ZBTB40, ENSG00000261420, TMEM126B, VGLL2, ZNF7, MBIP, CLCF1, DYNC1LI1,
ENSG00000214200, GPATCH11, ELOF1, RASL11B, ZNF417, MIR5787, TMEM219, SPCS3, GMPPA, DNAH3, SERF2, VMP1, LRRCC1, CDT1, CDK9, TUBGCP4, HNRNPH1P1, AC006213.2, AC010336.3, ENSG00000256594, RNU4-41P, UBXN7, SCLY, USP38, ENSG00000267360,
ENSG00000214369, SLC39A4, ADAMTSL4, PLOD1, SOBP, ENSG00000280417, SNED1, BCR, NALT1, LINC00682, FCSK, EMSY-DT, ENSG00000185960, SNX27, ZNF543, AMDHD2, IDH1, UBA6-DT, MIR3178, MTO1, ENSG00000270982, ENSG00000226900, RBM10, MTFR2, FGFR1,
TRAPPC2, FBXL9P, TAF4, DZIP3, AOC1, TXNIP, CCNB1, ENSG00000262879, ZNF496, ANKRD36BP2, CAPN14, SLC25A35, MAN2B1, AC079790.1, CLEC16A, EIF3H, DEXI, PLPP5, ATP8B2, VDAC3, CIRSR, SMYD4, CLASP2, AC026458.2, VPS13A-AS1,
TNRC6B, ENSG00000225979, ZMYND19, LINC02987, PTGER2, TMEM208, HNRNPD, IGFBPL1, NPM3, CDC26, ENSG00000223745, FTH1P10, AC044849.1, UBE2D3, BBS7-DT, LINC02525, HPS6, H2AC15, ENSG00000271022, TRCR1, RGL2, NRBF2, WDR33, SPATS1, LINC01205,
AL365295.1, B9D1, ERLIN1, ATP6V1C1, CRABP2, PRELID3B, ETNK1-DT, FYRD1, USP43, UFL1, MKX, MYADM, ZNF84, NUP160, C3orf80, UBXN6, RING1, UBE2Q1, PAWR, ENSG00000232725, TLK2, CEP72, CLP1, MIR335, AC005696.2,
ENSG00000229390, LRRC37B, LINC02487, GOLGA8B, APBB1, VRK2, VCL, MPPED2, RGS5, FAM187A, SF3A3, ENSG00000261202, HLCS-AS1, MTRR, SLC26A8, METTL25B, TWSG1, ELP5, AL592146.1, MAP3K14, ZNF890P, CASP8, GSE1, ENSG00000254678, NHERF2,
CREBBP, USP20, TMLHE, ZNF260, CBX3P2, TCERG1, MOB2, SMARCA5, OR52W1, STK26, SCIRT, SLC30A1, WDR24, ANTXR2, RBAK-RBAKDN, ENSG00000238132, C11orf96, ZNF395, ENSG00000276609, TSLIG1, GTF3C1, ENSG00000177738, LDHB, LOC124903667, LAT,
ENSG00000283411, TRPA1, AL645608.8, ENSG00000279306, NDUFB4P8, VDAC1, SHANK2, CUL9, MIR4664, CDC25A, ENSG00000246100, CETN2, LINC00879, RNU4-54P, RNA5SP463, MIR6068, ATF2, LINC02762, OXR1, UBN2, ATP6V1F, AP2B1, CANX, LTBR, ENSG00000140650,
ARHGAP10, KIF23, RNASEL, GLOD4, CAST, SNX4, TGS1, FMN1, DRC8, NLRP14, NUF2, ENSG00000229782, PRR14L, RAMAC, SPIB, ENSG00000262728, ALDH1L2, RPL5P25, ZNF726, DCAF16, TRAF3, ZEB1, MIR3190, CPNE5, ILDR2,
WWC1, ENSG00000262633, ENTR1, TRIM28, ATG101, CENPBD1P, TTC13, VSNL1, ENSG00000228839, PPIH, MIR6832, CCDC93, ATP2B4, OGG1, CLHC1, IL1RAP, CLN6, RBBP4, MAFG-AS1, BAZ1B, ZNF165, ADAM9, FIGNL2-DT, GFOD2, SYNCRIP,
SNAPIN, LPIN1, RPS2, HOXA7, RNF25, TP53RK, ENSG00000250634, DYNLT5, RAB4A, BTG2, PRPF39, ENSG00000237004, POLRMT, KDELR3, ENSG00000250644, MYG1, FLT3, AC010319.3, SLC30A2, TSR1, SLC38A10, RPS6KA2, ACACB, GNB1L, ENSG00000272282,
PRRG2, ENSG00000261427, GDF9, AC048341.2, ENSG00000223559, CR1L, AC016257.1, ZNF816-ZNF321P, ENSG00000282870, DPP6, GPR153, ZDHHC6, GATA1, CUEDC1, AKAP10, TMUB1, S100A1, CCDC122, ZNF225, AC021087.4, TPCN1, GGT7, ENSG00000225981, ENSG00000260742, ENTPD1-AS1,
POLL, DOCK4, HRH3, NLRP6, SFMBT2, EBPL, YPEL3, LRRC46, LMNB2, AC093152.1, MIR129-2, SNORA21, LOC100289230, CDKN2B-AS1, KCNG1, OPN3, ELOVL3, CCNK, ZNF148, FKBP8, VRK3, RMI1, GINS4, KYAT3, PAXBP1,
NCOA2, GPR137, FPGT, Z99943.1, ENSG00000224043, AC068790.3, TNFAIP3, PTPA, CDC37L1-DT, ZNF213-AS1, SC5D, AC016773.1, FAM120C, RBFOX2, SESTD1, CD99L2, SLC38A1, MYSM1, PRICKLE2, SLC25A33, VGF, YAP1-DT, SGSH, NDUFS8, ENSG00000269954,
NTMT1, FOXL1, PROCR, ANKRD13A, HIVEP3, PLCH2, RAB3C, TDRKH, ENSG00000242242, MISP, HCFC1, RAD21, IL10RB, CELF6, MICOS10-DT, ENSG00000230043, KCNAB2, SEMA3F-AS1, HMX2, AC010761.5, FOXM1, RNF217, ENSG00000124593, DMRT2, ANKRD24,
ZNF207, PGM1, COX8A, BAZ2A, MINDY1, ZNF304, ZNF138, AC114956.1, IL6, RNVU1-21, TKT, RNA5SP425, NUP153, DDX1, BTAF1, ENSG00000258197, LINC01600, MIR499B, SOWAHA, MIR429, POC5, MED12, ENSG00000233723, MAK, PARD3B,
ENSG00000264655, LIN7B, AC008764.6, IGHMBP2, CFAP57, TSSK6, LRIG2, PIH1D2, ESRRG, ANKRD50, ALKBH7, SPTY2D1, MORN5, TAB2, IER2, GEMIN7, THUMPD2, RGS9, ZCCHC10, WDFY4, LINC02901, DUSP19, CENPO, MAPK4, ENSG00000259433,
FUBP3, LAT2, MIGA2, LOC105373352, MKNK1, CDO1, GMPPB, ENSG00000256717, RN7SL521P, ENSG00000234629, ARL5AP3, KCTD13, DPY19L2P1, PDIK1L, STAMBPL1, POPDC1, ITFG2-AS1, LRRC37A11P, ENSG00000242358, SERPIND1, CARMIL2P1, OBSCN, COP1, SEPTIN10, RNU5F-1,
ZNF611, PAQR4, GALNS, PAK4, AGAP2, ABHD17B, REPIN1, DOK7, LHX1, RAB43, AC006116.9, PCOLCE-AS1, PRELID1P1, C6orf52, F7, ST6GALNAC6, KCNC1, MCRIP1, PLEKHH3, ANK3, M6PR, LINC01229, PELATON, SMIM35, AC097358.2,
PURA, ZNF236, PPP1R2, ENSG00000228702, ENSG00000230121, ENSG00000238150, NEXN-AS1, CASP8AP2, S100A13, TM2D2, PPM1M, NUCLEOLIN, UROC1, EEA1, DYNLT2B, MIR6790, BICRAL, SLC25A42, DTD1, GAS1RR, ADRA2A, RELA, DICER1-AS1, ENSG00000280222, HSD17B12,
MIR210HG, TCIRG1, ASB8, BAIAP2-DT, COPB2, CHRD, FRAT1, RNVU1-3, IMPA2, NMNAT3, CDK14, IRX6, ENSG00000251131, MED11, ENSG00000236153, RPS6KB1, MRFAP1L2, CHIT1, GNAO1, AC009163.4, RHBDL3, MIRLET7I, ENSG00000215154, ENSG00000259609, NSL1,
BMPR2, SENP3, DLK2, PPP1R15A, HLA-H, KLC1, AKAP19, GIHCG, ZNF214, CHRNA4, BCAP31, ACOT9, AAMDC, PCGF6, ENSG00000203709, NRXN2, TOMM40, CREB3L1, ATP10A, RAPGEF1, HEXA-AS1, LOC105371279, AC090844.2, ENSG00000280187, ENSG00000271099,
AC007405.3, SPNS2, CHN2, MTMR3, AL161772.1, SLC37A3, DST, CDKN2AIP, EME2, HYAL2, NUCB1, AL133387.1, HECTD1, PRPF38A, MIDEAS, CAMK2G, ENSG00000237126, CDC25C, GPAA1, ZNF780A, RNF207, SNORD55, CEND1, C1orf159, PIGX,
TRIM62, MRPL10, ULBP1, ABCC6, ZNF35, HACD2, DNAH2, LINC02029, PABIR2, GGNBP2, WEE1, ZSCAN20, MATCAP1, SSBL5P, CFAP210, C22orf23, RN7SKP114, RHPN2, ENSG00000268858, TRIM33, TRAPPC2L, MT1X, APOOL, ENSG00000273961, PRPSAP1,
SNX13, PLCB4, ENSG00000258924, ZNF384, THAP7, NOL11, FGD5-AS1, NDUFA8, MYO1B-AS1, PPP1R21, BCCIP, LOC124904048, BBX, ENSG00000283182, ENSG00000243024, ZNF799, ACTL8, POLR3DP1, SENP2, DYNC2I1, ENSG00000277119, TSHZ2, SRGAP1, ULK1, ST3GAL5,
ELOVL2-AS1, GTPBP3, NUP98, RANBP3, PXDNL, RC3H1-DT, ENSG00000280426, ZNF335, ENSG00000223679, HACL1, MLYCD, ANAPC7, RFXAP, GHRL, ENSG00000171570, LTO1, NKX6-1, KCTD14, NPC1L1, NF1, GRINA, ZDHHC8BP, AP000936.1, RAD50, OTULIN-DT,
NRG4, EZH1, LGR4-AS1, LOC100288637, HMGXB4, AL162274.1, PPP2R3B, TBX4, CGGBP1, RNF170, ENSG00000122872, PTENP1, TJP2, ENSG00000283108, ATP6V1B2, ENSG00000259863, AL139246.4, TM2D1, SPRYD3, RHBDL1, MIPEPP3, FOSB, NOL7, ZNF282, UBAP2L,
SNORD1A, ARID3C, ENSG00000201628, HPS3, EXD2, UAP1, SNORC, TLN2, DLST, KCNS1, Z92544.2, HOXD3, ZNF791, UBE2J1, TP53I11, RB1, MINDY2, ZNF845, ENSG00000253483, SSBP1, ENSG00000272057, CYB5R1, LIMK1, LINC-PINT, ENSG00000279086,
PDLIM1, EP300-AS1, TAF1D, ENSG00000230142, C2orf76, TNIK, STARD9, AP001062.2, ENSG00000254271, OSBPL1A, GINS2, ENSG00000234695, ENSG00000272277, AC132872.1, SOX13, TUBA1B, ENSG00000268889, ENSG00000279834, HSPA8, MIR5087, ENSG00000214189, TMPO-AS1, MILIP, RFX5, ENSG00000280439,
GDF7, NAIF1, RAB18, HINT2, ADAT1, BAHD1, DUSP7, LOC124904535, ZNF607, DIMT1, AC015917.2, C9orf40, CATIP-AS1, CNOT11, RPL22, KCND3, GTF2I, LOC101927495, MAPK11, RIMOC1, EXOC3L1, CDC5L, RNA5SP528, PABIR1, LGR6,
ZDHHC9, FUT5, HOOK2, ALKBH5, CAPZA2, ZNF566-AS1, MRPS12, PTCH1, CSNK1A1P1, CFAP36, AL691432.2, ENSG00000227713, DNMT3A, ARHGAP42, H2BC3, STAM2, RSAD1, QARS1, CD2BP2, RALGPS2, TAF1B, ENSG00000231711, TRAPPC13, PEX19, PIGW,
INVS, PLSCR1, ENSG00000257767, TMCO6, PNO1, KTN1, SAXO3, TRERF1, RNF111, GINM1, GSK3A, SMG7-AS1, SMG1P3, SLC39A11, CEP43, UBE2V1P4, SNRNP200, NFXL1, COX5A, MDP1, RBFOX3, RPL35, NOMO1, VWA3B, PIK3CD-AS2,
STAU2, GRK5, CDK5RAP1, CYP2E1, MRPL20-AS1, LRRC2, SIPA1L1, SART3, SNORD12C, FAM171A2, ENSG00000223725, TAF3, ARHGAP27, CDK17, ZNF41, BEND5, DNAJB14, C20orf204, TRIM45, BCAN-AS2, ENSG00000258999, THRAP3, GAPDH, PARS2, ENSG00000260657,
CMYA5, CEBPG, DPCD, MIR642A, AL031665.2, H2BC9, IP6K1, TIMM50, VCF1, MSANTD2, SMIM30, HDAC8, ENSG00000255339, SLF1, ZFP91, PGF, RND1, RMDN3, AP003306.2, ITFG1, SNRNP25, ENSG00000240524, LMBR1, STK16, RBM26-AS1,
SYNM, ENSG00000238221, NIF3L1, ENSG00000255968, TFIP11-DT, ENSG00000228791, DCUN1D1, ENSG00000240429, UEVLD, UBE2W, LOC101927259, ATG9B, GSTCD, MIR4453HG, TNFAIP1, NRF1, UTP23, VSIG10L, TARS3, NEU3, PRCC, PPME1, CPTP, TLE4, ENSG00000253633,
EXOSC4, TTC41P, RUMY2, TSSC4, ENSG00000226314, UBASH3B, ENSG00000251209, PSMA3-AS1, SEC16A, RN7SKP152, B4GAT1-DT, SAXO6, ECSIT, BORCS5, ENSG00000213453, EYA4, PIK3R4, PIF1, MAPK9-DT, CFB, ENSG00000269476, ISY1, NAXE, CPOX, LOC124904642,
RXRG, PAMR1, BARHL1, NADK2, FARS2, LRTM2, LINC00629, AC005332.1, CLCNKA, ATPAF2, DMRTA2, ENSG00000271576, CCDC7, NELFCD, ENSG00000254100, LAMB1, COPG1, ENSG00000273062, TTC29, FOXA2, CEP128, TTLL6, DNAH9, KDSR-DT, ENSG00000214761,
WASHC2C, WDR20, PACSIN1, ADPRM, EGLN2, CKMT2, ZEB2-AS1, PBX2, BRD2, MMAB, ENSG00000251204, AC096649.1, QRICH1, AC015802.4, CHAD, PAQR9-AS1, ENSG00000269388, TMEM100, ZSWIM7, ZSWIM3, LINC02139, FAR2P2, PIKFYVE, CYSRT1, THBS3,
ERI3, BCL2L2-PABPN1, LINC02443, ZMAT3, AL162258.2, ENSG00000268643, ENSG00000278822, BCAS2, AC092720.1, PALS1, RTF2, SMARCA4, APOBEC3D, BCKDHB, LOC105369167, LOC389602, ESPN, PSKH1, KCNH4, PPP1R8, A1BG, KLHL32, CPSF3, ENSG00000250654, RF02164,
AL355001.2, PRSS36, PPP1R42, AC139530.1, KCNK10, ENSG00000258376, MIR6746, ENSG00000243085, ENSG00000258568, CCDC112, MIR574, PRRT2, ANGPTL4, RNASEH1-DT, RTBDN-AS1, ENSG00000278736, CENPI, POLR2I, B3GNT5, LINC00877, AC009560.1, ASIC3, ENSG00000239969, MARK1, DCST2,
ZNF710, CCDC170, STX5, TFAM, COX6B2, ZC3H10, CCND3, BACE2, MIS18A, ENSG00000276386, LOC646548, DIP2B, RNF103, LINC02722, AGFG1, TIGD5, NUDT4, NUBPL, DVL1, CASP3, EBF3, PANK2, MCPH1, MRPL13, THBS2,
MAEA, ENSG00000234770, AGAP2-AS1, CNTROB, PBDC1, RAET1L, ENSG00000224311, RNU6-9, EMC1, MIR6821, AC111182.1, ADIPOR1, ZNF33B, LONRF3, GCGR, C5orf63, ZBTB7B, TCL1A, BIRC2, ENSG00000273167, ZP3, ENSG00000272459, AC090607.5, SPMIP6, LSAMP,
PICALM, EDA, RER1, ZNF777, PRH1, MIR4673, SRSF3, ENSG00000256514, USB1, CALML4, LOC124903372, MNS1, ENSG00000227236, ZFAS1, POU2F2, ENSG00000225398, CPN2, DGKA, RNF44, GPX7, ANG, C16orf46, H2BC17, TM6SF1, AL035420.3,
AC007637.1, AFDN, LOC101927344, ENSG00000257488, AL357078.1, MED29, BICD1, NUDT19, ARHGAP25, WASHC2A, YIPF1, PTEN, YEATS4, ADD3, ELOVL5, ENSG00000271741, ZNF473-AS1, PON2, MIR149, UBE2O, SNU13, ENSG00000249240, DAAM1, LINC01806, ENSG00000188002,
C18orf54, DENND3-AS1, ENSG00000274934, DUX4L18, NR1D1, AP003119.3, MSH3, PORCN, MIR4749, ENSG00000273189, TXNDC9, CEPT1, HLA-DPB1, OAS3, GAREM2, EXOSC2, FAM86KP, G2E3-AS1, NAA16, LOC100287808, FMO4, VMO1, ADO, ENSG00000277112, CCRL2,
MED6, ZBTB2, INHBB, LINC00589, EDN1, ENSG00000264187, ENSG00000224078, PRTN3, AQR, MAP3K10, ENSG00000277782, SPRTN, SLC22A8, ENSG00000228532, MZT1, FAM20B, EID2B, AC020891.2, LACTB2-AS1, RDH10-AS1, CLN3, CPB2-AS1, ENSG00000238164, MKLN1-AS, GPR12,
HDAC11-AS1, AKNAD1, KCNS2, HNMT, POLR1E, IFT27, PSMB6, DRAP1, NFAM1, MIS18BP1, NDUFAF3, PPIAP56, VPS26A, ACTR3C, SFMBT1, CABP1, MIR4710, BCL10, TGM4, ENSG00000233487, ENSG00000275613, DHRS4-AS1, ENSG00000264668, PSMB4, PITPNA-AS1,
APRT, LMBRD2, PTH1R, LIMS2, PCDH7, GAPVD1, ANXA4, GDI1, MMP16, SLFN11, ABALON, PLS3, LARP1, ZSCAN25, RGPD8, EXOC3, CAPG, ABCB4, AC106739.1, GFER, COX17, ARPC5L, SH2D5, AC007029.1, TMEM98,
BROX, EEF1G, POLG, FAM185A, MAZ, KANK1, ZNF281, LMLN, CEP57L1, NUDT6, HNF1B, ETFB, R3HCC1L, NKRF, ENSG00000270024, ZNF768, AC004771.3, IGF1R, SUSD3, SYCP2, PYCARD-AS1, TMEM143, HPS4, ENSG00000004866, RPP38-DT,
CLCN3P1, LAMTOR5-AS1, MRTFA, BLTP1, RPL30, PRR14, C1QTNF1-AS1, HSPB6, GRM8-AS1, TRAPPC6A, CACNG7, GLB1L3, C1QTNF1, ENSG00000283321, CREG2, PKD1P3, DMAC2, TMEM179B, DYNC1H1, NHSL3, PNRC2, CRKL, SPCS3-AS1, PIP5KL1, AC007193.1,
FZD1, CBLN1, EIF4G2, SLC25A10, IPO13, AL020996.1, LOC105372705, AP000640.1, UNC5B, AC136475.5, ZNF485, ZCCHC18, ZNF521, AC073389.1, YY1AP1, DTWD2, UGT1A5, PLA2R1, KLF7, ENSG00000254333, ENSG00000228835, AC103591.3, ENSG00000267036, SNRPC, SLC12A9-AS1,
EPM2A-DT, ENSG00000263212, MAP3K20-AS1, GALNT12, DHODH, TSC1, RPS26, CCDC28A, NIPBL, TMCO1, ZNF790-AS1, AKT2, HTT, RUVBL2, AC090115.1, DNAJC1, PRR5, TMEM272, AP000894.3, TIMELESS, ZNF18, HPD, BUB1, RASSF2, BDNF,
AC009137.2, ENSG00000227775, ZMYND8, ENSG00000272146, TTC23L-AS1, EMSY, IL15, TMEM177, USP14, ENSG00000226912, SPATA33, BCAS1, TNXB, ENSG00000272455, LOC100996660, ENSG00000174840, ZNF382, SBSPON, RNMT, ZNF274, AC097381.3, SKA2, RGN, CDA, TCEAL4,
ABCA1, TRAPPC1, GTF3C3, EDF1, EMG1, RCC2-AS1, PTPRU, UBTF, RSPH14, RGL1, MIR5695, TMEM106A, ENSG00000250979, BTG2-DT, FAM20A, C18orf32, PRSS35, BLOC1S5-TXNDC5, TUBE1, ZFYVE19, PISD, KLC4, ENSG00000235763, RAI14, CYB561,
DRD2, CDH2, PIGN, RFC5, HSD17B4, AC016027.1, TRAF2, IDUA, FTSJ3, SMIM1, WDR37, IKZF2, UTP11, SNX11, ZSWIM9, JADE1, AP001178.1, AC092143.2, RPL7P17, PRPF39-DT, ENSG00000234705, SMIM20, DHRS13, ENSG00000267261, WTAP,
SPG11, SERPINE1, PPP1R11, AKAP9, AC053503.4, ANAPC10, IER3, ENSG00000261395, CAMSAP3, PODNL1, C2CD3, ERO1B, RNU5A-1, GABRE, FAM53B, PDIA5, EEF1A2, APOC4, VPS4B, PRDM5, BSX, LINC01124, MDM4, CHCHD7, TBX18,
MNAT1, ENSG00000279283, AL358472.4, VAT1, TK1, TMEM220-AS1, MIR7-3HG, MIR6077, SAMD11, TEPSIN, CRYGC, RPL37A, RPS28, GNG3, PGAM1, PSMD1, LEPR, ATXN10, ENSG00000268163, HSH2D, QSOX2, PEX7, TXNDC15, GYS1, DCTN2,
BPGM, DAD1, AC117394.2, KCNA2, TMEM274P, ST20, AC004233.1, GCN1, KIF7, RAB40C, INSM1, ENSG00000279982, ATP13A2, RP2, HERC4, PTGR1, ZNF566, ENSG00000263020, PLXNB1, ARG2, ENSG00000227262, PIK3R3, CWF19L1, OXT, ALDH3B2,
ENSG00000269622, IGFBP2, MCM3AP-AS1, AC021739.2, ST6GALNAC6-1, IL1R1, ATP5MJ, ADGRG6, ZSCAN26, RPL28, RASGEF1C, PRKG1-AS1, BCKDHA, CERCAM, BCL2, TRMT6, ENSG00000264920, OSER1-DT, TPRG1L, TMUB2, NOP53, CRISP2, FNDC3A, ENSG00000100101, AC004461.2,
CTPS2, STIM1, MAP7D3, IL34, TMEM120B, ZDHHC23, UPF2, STIP1, ECPAS, ENSG00000145979, RPL9, FBXO41, IKZF1, LMTK1, SAT1, PURG, TARBP2, WBP2NL, FLT3LG, ENSG00000250600, SEPTIN7P11, ANAPC15, SMYD5, ABHD14A-ACY1, AC005972.3
